Organism: Danio rerio
Source: Gene Ontology annotations
Aspect: molecular function
Evidence codes: IEA electronic annotation; IMP mutant phenotype

Genes annotated directly (1):
- aldh7a1: enables, IMP PMID:29053735; IMP PMID:29061647; IEA

GO term: L-aminoadipate-semialdehyde dehydrogenase [NAD(P)+] activity
Catalysis of the reaction: (S)-2-amino-6-oxohexanoate + NAD(P)+ + H2O = L-2-aminoadipate + NAD(P)H + 2 H+.
Identifier: GO:0004043
Synonyms: L-aminoadipate-semialdehyde dehydrogenase activity
Parent terms: is a aldehyde dehydrogenase [NAD(P)+] activity
